ZNF442 (zinc finger protein 442)
Homo sapiens, ChEA3 tissue library, retina

Content: genes co-expressed with the factor in samples of this tissue

Co-expressed genes (300):
ZNF101, OR2A9P, RP11-9J18.1, TAF8, ZNF26, TTC34, NXNL2, ZNF347, MTO1, AC008072.1, LHFPL5, TCEANC2, SPN, USHBP1, PRDM7, HYKK, FBXO24, IDO2, LRRC74B, ZNF562, DIPK2B, CA5A, SLC35E3, IQCF3, IL1RAP,
ANXA13, ZNF556, ZNF19, KCNV1, CCDC30, WHAMMP2, CYB5R5, GK5, TPM3P9, C5AR2, DELEC1, EPPIN, RP11-307A17.2, APELA, IGFL2, TCAF2, MORN3, LINC00680, SIGLEC8, KIAA2012, OR7E94P, AP002962.1, SPATA6L, RP11-286N22.8, WHAMMP3,
TMEM236, ASB4, AC004980.9, ZNF850, SFT2D2, GPR82, C8orf34, KIR3DX1, AC073065.3, CCDC125, MCOLN2, LCLAT1, NEDD4, ZNF200, GABPB2, SPINK9, ZNF383, NANOG, FAM153CP, HELB, RP11-749H20.3, RP11-52B19.10, EFCAB5, NOS1, TLR10,
TNFRSF9, TMEM213, KPNA5, SULT1C5P, TBC1D8B, CFAP251, CPN2, F2RL3, HTRA4, LILRB4, RDH16, FRK, RP11-386I23.1, HTR3B, CDH26, CHP2, ACSM2A, GYG2P1, SRD5A1, TPRXL, SH2D3A, IGSF6, KLHL6, PPP5D1P, ASTN2,
POTEC, ADGRF1, PATE2, DHRS2, SKINT1L, PATE4, ANKRD20A19P, SLC25A45, ARHGAP15, FBXO15, PCDHA4, CYP4F8, EFCAB3, KLRD1, RP5-1000K24.2, TAC4, HLA-L, FCRL3, CCDC144A, CYB5R4, RP13-726E6.2, SCIMP, ZNF426, PRND, ABCA9,
RP11-402K9.1, GOLGA2P11, ABO, TMEM45A, CYP4A11, FCGR2B, TCF23, C12orf60, ZNF774, LMNTD1, ADAM32, ALG11, SHISAL2A, INO80C, CHST12, TMC2, OPRM1, HTN3, CEACAM22P, MIPOL1, COL28A1, HTN1, AKR1B15, IYD, CTC-281F24.3,
ZKSCAN3, HOXB13, C4orf36, NBPF9, CYP46A1, FOXL2NB, HNRNPA1P54, CATSPERB, NME7, RP11-15J10.8, LINC02898, ATP9B, OR4A14P, SUCLG2P4, TFPI, PCDHB1, EFCAB12, MYORG, PACRGL, SLC11A1, TBC1D32, CLEC4E, IL12RB1, SPP2, ZNF480,
MTND6P14, MORC4, FCRL5, ASB3, KCNMB1, RP11-536C10.3, FAM241A, WDPCP, ERVW-1, ANKLE1, ADRB3, PNLIPRP1, XAF1, CYP2B6, AL138479.3, SULT1B1, CFAP69, REDIC1, SLC18A1, PPIAL4G, ATP10B, CRYBB2P1, PLA2G7, NECTIN4-AS1, CFAP107,
IZUMO1, SLFN12L, DNAH3, CFAP54, FCAR, LDHAL6CP, MIA2, SLC19A4P, ACSM2B, ALG14, SACK1F, KYNU, MCM9, C2orf81, FAM181B, TAMM41, CCDC122, NOX5, RP11-167N24.3, AL356289.1, APOL4, PGBD4, TSLIG3C, DPPA4, LPAL2,
RP11-128B16.5, RCSD1, CNR2, GRAMD4P3, B4GALT4, MTRFR, HLA-DQA1, NPAP1, SLC2A5, OLA1P3, CCDC169, KATNAL2, DYNAP, MPV17L, RAD51D, NAALADL2, HINFP, APOL6, NFX1, AC008132.13, PGBD2, CYP4F11, ADAMTS4, MOGAT3, BLOC1S6,
WTIP, AC079753.4, TMEM212, GLIPR1L2, CASP16P, TMEM182, SLC27A5, SMIM31, TMEM116, HHLA1, KLF8, TPH2, GABRP, CTD-2311M21.2, CTB-159G17.3, SPATA2P1, CAPS2, RP11-229P13.2, ZNF788P, TRPM8, ASB18, CCL28, FAM228B, TEX9, SEC14L6,
C2orf92, RP11-455G16.1, GSTO2, MTCO3P17, CD84, MROH7, CLLU1, KIAA1328, IKZF3, OLR1, ORC4, SNX18P3, ALOX12P2, DNAH6, TESPA1, RP11-526A4.1, CAPS, VWA3B, INKA2, SULT2A1, SFTPB, ZNF585B, CORIN, MYLK3, RP11-568K15.1
